skeletal muscle myofibril
Rattus norvegicus, Gene Ontology annotations

A myofibril of a skeletal muscle fiber.

Identifier: GO:0098723
Parent terms: is a myofibril
Aspect: cellular component
Evidence codes: ISO sequence orthology

Genes annotated directly (1):
- Fkrp (fukutin related protein): is active in, ISO
